# 15793299-TableA

Organism: Mus musculus
Source: Enrichr library GeneSigDB
Set type: gene signatures transcribed from tables of published papers
Resource: https://pubmed.ncbi.nlm.nih.gov/22110038/

Genes (133):
Plet1, Bkgd, AC073561.9, AC073563.9, AC073565.2, AC073565.5, AC073589.1, AC074329.5, AC079181.6, AC079181.7, AC090843.7, AC140374.4, AC155844.1, AC158672.3, AC160473.4, AC160985.5, AC160990.2, AC160990.5, AC160990.6, AC171501.3, Acsl4, Actn4, Adora1, AI324046, Aif1,
Aldoc, Anpep, Arg1, AW112010, Bglap3, BGLAP1, Btn1a1, C1qb, Ca12, Ccl9, Ccr1, Ccr5, Ceacam10, Chi3l1, Ckmt1, Cldn7, Col11a1, Col9a1, Cpe, Csn3, Cxcl1, Cxcl9, Dusp6, Emid1, Epcam,
Epha2, Erbb3, Errfi1, Esrp1, Esyt3, Etv1, Wfdc18, Fcgr1, Fgl2, ABPA, Flvcr2, Fpr2, Fxyd3, G0s2, Galnt3, Gbe1, Gbp2b, Gbp2, Igkv8-30, Gpx2, Gzma, H2-DMa, H2-DMb1, Hey1, Hs3st1,
Id4, Ier3, Igfbp5, Igh-VJ558, Ighg1, Iigp1, Irx3, Jchain, Kcnn4, Kit, Krt35, Krtap8-1, Lalba, Lbp, Lcn2, Limch1, Lmo4, Ltbp2, Ly6d, Ly6a, Mia, Mup4, Mup5, Nes, Nnat,
Npnt, Prol1, Pde9a, Phlda1, Plac8, Psmb10, Psmb9, Rbp1, Rhpn2, Rtn1, S100a8, S100a9, Scrg1, Sema3b, Serpina3g, Serpine2, Shroom3, Mup1, Slc29a1, Slc60a1, Slpi, Socs2, Sox10, Spint1, St6galnac5,
Stk39, Tfap2c, Thbs1, Tom1l1, Tpd52l1, Ubd, Wwc1, Zbtb16

Study: PMID:15793299
